Organism: Schizosaccharomyces pombe
Source: PomBase single-locus phenotype annotations

Genes whose perturbation gives this phenotype (1):
- spt16 (histone H2A-H2B chaperone, FACT complex subunit Spt16): spt16-18 (unknown, Not assayed or wild type, Chromatin immunoprecipitation experiment) PMID:23028377

Phenotype: decreased histone H2B localization to chromatin at protein coding gene
A cell phenotype observed in the vegetative growth phase of the life cycle in which the localization of histone H2B to chromatin at one or more protein-coding genes is decreased.
Identifier: FYPO:0005223
Synonyms: decreased histone H2B localisation to chromatin at protein coding gene; decreased histone H2B localization to chromatin at protein-coding gene during vegetative growth; reduced histone H2B localization to chromatin at protein coding gene
Parent terms: is a decreased protein localization to chromatin at protein coding gene
